condensed chromosome, centromeric region (GO:0000779)
Caenorhabditis elegans, WormEnrichr library GO Cellular Component 2018

Set type: genes annotated to a Gene Ontology cellular component

Genes (21):
kbp-3 hcp-4 kbp-2 npp-15 mdf-2 dpy-28 mel-28 pch-2 mis-12 kbp-5 knl-3 ska-1 kbp-1 hcp-1 klp-7 air-1 air-2 hcp-3 hcp-6 kbp-4 baf-1
